Organism: Homo sapiens
Source: Harmonizome dataset GO Molecular Function Annotations 2025
Set type: molecular function
Association: gene-molecular function associations from curated gene annotations
Measurement: association by literature curation

Genes (9):
- BRCC3 (BRCA1/BRCA2-containing complex subunit 3)
- COPS5 (COP9 signalosome subunit 5)
- COPS6 (COP9 signalosome subunit 6)
- EIF3F (eukaryotic translation initiation factor 3 subunit F)
- EIF3H (eukaryotic translation initiation factor 3 subunit H)
- MYSM1 (Myb like, SWIRM and MPN domains 1)
- PRPF8 (pre-mRNA processing factor 8)
- PSMD14 (proteasome 26S subunit, non-ATPase 14)
- PSMD7 (proteasome 26S subunit, non-ATPase 7)

Set: metal-dependent deubiquitinase activity
Link: http://amigo.geneontology.org/amigo/term/GO:0140492
